PD071104
Homo sapiens, Probes & Drugs

Targets (13):
- CYP1A2 (cytochrome P450 family 1 subfamily A member 2): biochemical pActivity 4.8
- CYP2C19 (cytochrome P450 family 2 subfamily C member 19): biochemical pActivity 4.8
- CYP2D6 (cytochrome P450 family 2 subfamily D member 6 (gene/pseudogene)): biochemical pActivity 7.4
- CYP3A4 (cytochrome P450 family 3 subfamily A member 4): biochemical pActivity 4.5
- DRD2 (dopamine receptor D2): biochemical pActivity 6.62
- GRIN1 (glutamate ionotropic receptor NMDA type subunit 1): cellular pActivity 5.66
- GRIN2B (glutamate ionotropic receptor NMDA type subunit 2B): cellular pActivity 5.66
- KMT2A (lysine methyltransferase 2A): biochemical pActivity 4.85
- LEF: biochemical pActivity 5.7
- MEN1 (menin 1): biochemical pActivity 4.85
- SIGMAR1 (sigma receptor chaperone 1): biochemical pActivity 9.05
- TP53 (tumor protein p53): biochemical pActivity 4.6
- TSHR (thyroid stimulating hormone receptor): biochemical pActivity 5.4
